Relations of Homo sapiens MTMR2 in MSigDB transcription factor motif sets, through Pathway Commons

MTMR2 has its expression controlled by ELK1; ETS1; FOXO4; GABPB1; YY1.